autosomal recessive nonsyndromic deafness 4
Homo sapiens, Rat Genome Database disease ontology annotations

An autosomal recessive nonsyndromic deafness that has material basis in mutation in the SLC26A4 gene on chromosome 7q22.

Identifier: DOID:0110498
Synonyms: autosomal recessive deafness 4; AUTOSOMAL RECESSIVE NONSYNDROMIC HEARING LOSS 4; DFNB4; ENLARGED VESTIBULAR AQUEDUCT SYNDROME; FOXI1-RELATED CONDITION; neurosensory nonsyndromic recessive deafness 4
Parent terms: is a enlarged vestibular aqueduct; is a autosomal recessive nonsyndromic deafness
Evidence codes: IAGP association of genotype and phenotype; ISO sequence orthology

Genes annotated directly (9):
- KCNJ10 (potassium inwardly rectifying channel subfamily J member 10): IAGP from ClinVar; IAGP from OMIM; IAGP from ClinVar PMID:19289823; 6 more
- SLC26A4 (solute carrier family 26 member 4): IAGP from ClinVar; IAGP from OMIM; IAGP from ClinVar PMID:10190331; 40 more
- FOXI1 (forkhead box I1): IAGP from OMIM; IAGP from ClinVar PMID:20809947; IAGP from ClinVar PMID:25741868; 1 more
- PAX3 (paired box 3): IAGP from ClinVar PMID:25741868
- MYO7A (myosin VIIA): IAGP from ClinVar PMID:24033266
- LMNA (lamin A/C): IAGP from ClinVar PMID:24033266
- CEACAM16 (CEA cell adhesion molecule 16, tectorial membrane component): IAGP from ClinVar PMID:25741868
- OTOG (otogelin): IAGP from ClinVar PMID:25741868; IAGP from ClinVar PMID:28492532
- CEACAM16-AS1 (CEACAM16, CEACAM19 and PVR antisense RNA 1): IAGP from ClinVar PMID:25741868
